# focal segmental glomerulosclerosis

Organism: Saccharomyces cerevisiae S288C
Source: Alliance of Genome Resources disease annotations
Evidence codes: IEA electronic annotation

A clinicopathological syndrome or diagnostic term for a type of glomerular injury that has multiple causes, primary or secondary. Clinical features include PROTEINURIA, reduced GLOMERULAR FILTRATION RATE, and EDEMA. Kidney biopsy initially indicates focal segmental glomerular consolidation (hyalinosis) or scarring which can progress to globally sclerotic glomeruli leading to eventual KIDNEY FAILURE.

Associated genes (7):
- SIZ1 (SUMO ligase SIZ1): marker via orthology, IEA based on Pias1 (Rno)
- CMP2 (calcineurin catalytic subunit A): marker via orthology, IEA based on PPP3CA (Hsa), PPP3CB (Hsa)
- CSC1 (Csc1p): marker via orthology, IEA based on TMEM63C (Hsa)
- NFI1 (SUMO ligase NFI1): marker via orthology, IEA based on Pias1 (Rno)
- SEC6 (SNARE-binding exocyst subunit SEC6): implicated via orthology, IEA based on Tnfaip2 (Mmu)
- ARP3 (actin-related protein 3): marker via orthology, IEA based on Actr3 (Rno)
- CNA1 (calcineurin catalytic subunit A): marker via orthology, IEA based on PPP3CA (Hsa), PPP3CB (Hsa)

Further genes annotated to more specific terms (2):
MYO5, MYO3

Identifier: DOID:1312
Synonyms: FGS; focal glomerular sclerosis; Focal Glomerulosclerosis; Focal Sclerosing Glomerulonephritides; Focal Sclerosing Glomerulonephritis; FSGS
Parent terms: is a glomerulosclerosis
Child terms with annotated genes: focal segmental glomerulosclerosis 6 (2)
